# Zbtb12 (zinc finger and BTB domain containing 12)

Organism: Mus musculus
Source: DoRothEA, low-confidence levels D and E
Confidence scale: A (highest, curated) to E (lowest, predicted from motifs or co-expression)

Confidence E, positive mode of regulation (324):
6430571L13Rik, 6820408C15Rik, Aars2, Abcc10, Abcc5, Abhd14a, Acap3, Ago1, Amer1, Ankrd35, Ano8, Arap1, Arl10, Armcx6, B9d1, Banf1, Bcorl1, Bhlhb9, Brca1, Bscl2, Btbd2, Btrc, C2cd3, Cabin1, Cacnb3,
Cacybp, Cad, Calm3, Ccdc102a, Ccdc142, Ccdc34, Ccdc8, Ccdc90b, Ccdc97, Cdan1, Cdk20, Cep19, Cep250, Cep41, Cep78, Cep89, Cfdp1, Chid1, Chtop, Cmtm1, Cnot3, Cnpy3, Cnpy4, Cog4, Colgalt1,
Cops7b, Cplane2, Creld1, Crip3, Crocc, Crot, Cstpp1, Ctbp1, Ctcf, Cul7, Cul9, Cyb5rl, Dalrd3, Dcps, Denr, Dffa, Dglucy, Dhfr, Dhx34, Dlg3, Dnaaf5, Dnase1, Dnmt3a, Dpagt1, Dph5,
Efcab11, Ehmt2, Eml2, Ephx2, Epn2, Ercc2, Erp29, Exd2, Exoc7, Extl2, Fam167b, Fam209, Fance, Fancg, Fbxl19, Fbxo46, Fgd1, Fignl1, Fkbp2, Flrt1, Foxred2, Fzd2, Gal3st4, Galm, Ganab,
Gdf11, Gemin6, Ggcx, Gpr137, Gpr63, Hacd3, Haus5, Hcn3, Hemk1, Hexim2, Hgh1, Higd1a, Hirip3, Hp1bp3, Hsd17b1, Hsdl1, Hspa1l, Igsf9, Incenp, Ints3, Ints8, Itfg2, Jrk, Kctd17, Kdm2b,
Kdm4a, Khk, Klf9, Ky, Kyat1, Lage3, Lars2, Llgl1, Lman2l, Lrfn3, Lrrc45, Lrrc46, Lrrc61, Lrsam1, Mamdc4, Mamstr, Man1c1, Maneal, Maz, Mblac2, Mcm3, Med11, Med20, Med22, Megf8,
Men1, Mex3a, Mink1, Mmachc, Mpi, Mri1, Mrpl18, Mrpl48, Mtrfr, Ncdn, Ndrg3, Nek11, Nek9, Nelfb, Nfrkb, Nipsnap1, Nme6, Nmnat1, Nthl1, Nudt3, Nup62, Nvl, Nynrin, Ogg1, P2rx7,
P3h4, Pacs1, Pafah1b3, Pak4, Parp10, Pbx2, Pced1a, Pex6, Pfkm, Pias4, Pigu, Pinlyp, Pip4k2b, Pja1, Pla2g4b, Plxna1, Porcn, Ppip5k1, Ppm1b, Ppm1f, Ppp1r26, Ppt2, Prickle4, Prkcsh, Prmt1,
Prmt2, Prmt7, Prr12, Prxl2b, Psph, Ptcd2, Ptpn23, Pygo2, Pyroxd2, Qrich2, Rabl2, Rad52, Rbfa, Rbm3, Rbm4b, Rcc1, Rccd1, Rcor2, Rexo4, Rnaseh2a, Rnasel, Rnf214, Rogdi, Rpap1, Rpgrip1l,
Rufy1, Rusc1, Ruvbl1, Sac3d1, Sbds, Sema4f, Serpinh1, Sh3bp5l, Sipa1l3, Sirt4, Slc12a9, Slc45a3, Slc46a1, Slc5a3, Slc6a9, Smarcal1, Smo, Smyd5, Snupn, Sox12, Spdye4a, Spdye4b, Stt3a, Stx12, Sufu,
Syngap1, Tab1, Tada3, Taf1a, Taf6, Tbc1d24, Tbc1d9b, Tbck, Tcea3, Tceanc2, Tecr, Thap2, Thnsl1, Thtpa, Timeless, Tlr5, Tm9sf4, Tmco4, Tmem101, Tmem14a, Tmem177, Tmem216, Tmem218, Tmem25, Tmem39b,
Tmem63b, Tmem79, Tmem94, Tonsl, Top1mt, Traf2, Tril, Trim12a, Trim12c, Trim30a, Trim30c, Trim30d, Trim5, Trim65, Trp53bp1, Tspan10, Ttc5, Tubb5, Tysnd1, U2af2, Ube2l6, Ube2z, Ubqln4, Ubtf, Unc119,
Unk, Uqcc2, Vill, Wdr27, Wdr59, Wdr6, Xaf1, Xylb, Xylt2, Yeats2, Zbtb22, Zfhx2, Zfp236, Zfp318, Zfp341, Zfp512b, Zfp618, Zfp64, Zfp692, Zfp768, Zfp786, Zfyve19, Zmym3, Zswim9
